Set: shRNA Screen
Species: Homo sapiens
Database: Enrichr library Enrichr Users Contributed Lists 2020
Set type: gene lists contributed by users
Resource: https://maayanlab.cloud/Enrichr

Genes (74):
- USP3 (ubiquitin specific peptidase 3)
- EMILIN2 (elastin microfibril interfacer 2)
- TBX1 (T-box transcription factor 1)
- AGTPBP1 (ATP/GTP binding carboxypeptidase 1)
- ATP6V0A2 (ATPase H+ transporting V0 subunit a2)
- LONRF1 (LON peptidase N-terminal domain and ring finger 1)
- EIF3F (eukaryotic translation initiation factor 3 subunit F)
- DDR1 (discoidin domain receptor tyrosine kinase 1)
- ANAPC2 (anaphase promoting complex subunit 2)
- WHR1 (winged helix repair factor 1)
- SMC1A (structural maintenance of chromosomes 1A)
- PEPD (peptidase D)
- GPRC5B (G protein-coupled receptor class C group 5 member B)
- POLD4 (DNA polymerase delta 4, accessory subunit)
- CALM1 (calmodulin 1)
- RECQL5 (RecQ like helicase 5)
- DNAJC6 (DnaJ heat shock protein family (Hsp40) member C6)
- TRIM35 (tripartite motif containing 35)
- AVPR1B (arginine vasopressin receptor 1B)
- MED28 (mediator complex subunit 28)
- FBXO21 (F-box protein 21)
- BRD2 (bromodomain containing 2)
- CD3G (CD3 gamma subunit of T-cell receptor complex)
- TERT (telomerase reverse transcriptase)
- GPR17 (G protein-coupled receptor 17)
- TNC (tenascin C)
- PIGY (phosphatidylinositol glycan anchor biosynthesis class Y)
- RPP14 (ribonuclease P/MRP subunit p14)
- GRID1 (glutamate ionotropic receptor delta type subunit 1)
- CYB5R5 (cytochrome b5 reductase 5 (putative))
- DHDDS (dehydrodolichyl diphosphate synthase subunit)
- FCGR1A (Fc gamma receptor Ia)
- SF3B3 (splicing factor 3b subunit 3)
- CD38 (CD38 molecule)
- ERAL1 (Era like 12S mitochondrial rRNA chaperone 1)
- ADRB3 (adrenoceptor beta 3)
- INTS2 (integrator complex subunit 2)
- TMTC2 (transmembrane O-mannosyltransferase targeting cadherins 2)
- POLH (DNA polymerase eta)
- WWP2 (WW domain containing E3 ubiquitin protein ligase 2)
- FKBP3 (FKBP prolyl isomerase 3)
- HDAC6 (histone deacetylase 6)
- PCGF2 (polycomb group ring finger 2)
- NTMT1 (N-terminal Xaa-Pro-Lys N-methyltransferase 1)
- AKR1B1 (aldo-keto reductase family 1 member B)
- ECE1 (endothelin converting enzyme 1)
- FAT1 (FAT atypical cadherin 1)
- AKAP8L (A-kinase anchoring protein 8 like)
- CCKBR (cholecystokinin B receptor)
- APBB1 (amyloid beta precursor protein binding family B member 1)
- ADD1 (adducin 1)
- PCYT1B (phosphate cytidylyltransferase 1B, choline)
- CD247 (CD247 molecule)
- C5AR1 (complement C5a receptor 1)
- TNFAIP8 (TNF alpha induced protein 8)
- KLHDC2 (kelch domain containing 2)
- SYNGR1 (synaptogyrin 1)
- TARS2 (threonyl-tRNA synthetase 2, mitochondrial)
- COPB2 (coat protein complex I subunit beta 2)
- VAC14 (VAC14 component of PIKFYVE complex)
- FCGR1BP (Fc gamma receptor Ib, pseudogene)
- TNFSF14 (TNF superfamily member 14)
- TMEM201 (transmembrane protein 201)
- HUNK (hormonally up-regulated Neu-associated kinase)
- GUF1 (GTP binding elongation factor GUF1)
- LRP3 (LDL receptor related protein 3)
- ITPKC (inositol-trisphosphate 3-kinase C)
- FMNL1 (formin like 1)
- DHX37 (DEAH-box helicase 37)
- SGK2 (serum/glucocorticoid regulated kinase 2)
- NACC1 (nucleus accumbens associated 1)
- FXN (frataxin)
- ADORA3 (adenosine A3 receptor)
- CTNNB1 (catenin beta 1)
